apical
Homo sapiens, Harmonizome dataset GeneRIF Biological Term Annotations

Apical is a geometric modifier describing the tip of a pyramidal or rounded structure. For example, lung apical. (Experimental Factor Ontology, EFO_0001653)

Set type: biological term
Association: gene-biological term associations from literature-supported statements describing functions of genes
Measurement: association by literature curation

Genes (291):
CADM3, SLC26A3, SERPINB9, CTTN, SLC26A4, ARHGEF18, LEPR, TJP2, SLC26A6, STX1A, CDC42, CHAT, ABCB1, ADAMTS13, B2M, NHERF1, CD55, APC, SLC31A1, ATP2B1, MUC16, MAGI1, TMPRSS2, SLC2A5, SLC2A1,
CRB3, EPB41L5, TLR5, LCN2, TGFBR2, OSM, NUMB, GPSM2, SLC9A6, PRKAA1, TNFRSF11A, TRPC6, SLC34A1, SLC52A3, PALS1, APBA3, TRPC1, CDK1, SLC40A1, RAPGEF2, STK10, CDH1, ABCB4, CXADR, TAOK2,
SGK1, PDPK1, KIF16B, KDM2A, FGF2, CEP164, CRB1, ATP7B, KCNE1, CASP9, HEXIM1, SLC9A3, PRSS8, KRT8, CTNNB1, LGALS4, SLC5A8, ARHGAP44, APOE, SLC29A2, MAMDC4, CDH3, STK11, KRT18, RAB11A,
RHOA, GP6, CLDN1, SYT1, SLC22A11, MUC1, TPO, PKN2, CD44, STXBP2, SLC6A6, ACE2, TP53, ST14, HSPD1, TNFSF11, SLC28A1, KIF5B, SLCO1A2, ALPK1, DUOX2, BST2, RDX, RAB11FIP5, TRPM6,
SMARCA4, SLC23A1, CASP8, SST, ALPL, ERP29, PROM1, NECTIN1, ITGA6, CD24, AQP2, CCT2, PARD6A, DYSF, RACK1, VDR, TJP1, XIAP, APP, KCNK1, VASP, SCNN1A, SLC36A3, CASP3, RAPGEF3,
PDZK1, NOS3, RB1CC1, SLC29A1, SLC16A1, MAL2, PLAC1, NOS2, SLK, SLC36A1, CLIC1, PRNP, RAB11B, TCHP, PTH, ABCG5, SLC12A1, KCNN4, KIF17, C1GALT1, SLC26A9, AGER, TRPV6, PDE4D, PARD3,
CFTR, ATP8B1, PRKD1, AQP5, HAX1, PLEKHA8, ROCK1, AQP3, SLC5A1, TRPV5, SI, KCNK6, ABCA1, RAB8A, STX2, SLC23A2, SLC9A2, PAK4, SCNN1G, DYNLT1, PAX6, ANO1, CNTNAP2, UBE3A, ATP2B2,
P2RY2, CACNA1D, SLC30A2, RAP1A, ABCG8, ATP1A1, EZR, HVCN1, MCL1, ACTC1, SLCO2B1, BCR, ABCC4, DBN1, EREG, FCGR2A, WNT3, HSP90B1, PRKAG1, F11R, GPA33, DPP4, STX3, SLC9A1, PRKAR1A,
IL1B, SLC34A3, AFDN, CXCR1, SHANK2, PIGR, IL10RA, FCGR3B, MUC17, FCGRT, KCNK5, KCNK2, SLC30A5, FASLG, PARD6B, CDKN2B, SLC22A4, SLC22A12, MYO5B, SLC7A9, SLC11A2, RAP2C, SLC2A12, ABCC2, TGM2,
SLC28A3, TP63, PATJ, SNX18, RND3, ERBB3, PRKAR2A, P2RY11, ROCK2, SLC3A1, MPDZ, DLL1, CD1D, ARHGEF7, ABCG2, ANXA2, TRPM8, SLC19A2, ITPRID2, NHERF2, P2RY6, MYO1B, CXCL8, CLDN5, ERBB2,
PDCD5, ATP12A, TFRC, SLC2A2, SLC12A7, GP2, PODXL, EPCAM, RAB13, SLC22A5, ABCB11, IL1RN, SLC2A9, PRKAB1, AQP1, SLC6A19, WWC1, TLR2, MAPRE3, HUWE1, P2RX7, RAB11FIP2, IGF2R, HSPB2, HFE,
SLC29A4, ABCG1, SLC22A9, PRKCB, KLK3, WWOX, FCGR3A, ABCC1, WDR83, TRPC3, ATP1B1, LDLRAP1, PLEKHG6, RAP2A, CDKN1B, PRKCI
